# intraciliary transport particle B binding

Organism: Drosophila melanogaster
Source: Gene Ontology annotations
Aspect: molecular function
Evidence codes: IBA biological aspect of ancestor

Binding to an intraciliary transport particle B (IFT B) complex.

Genes annotated directly (2):
- Ttc30 (Tetratricopeptide repeat domain 30): enables, IBA
- Ttc26 (Tetratricopeptide repeat domain 26): enables, IBA

Identifier: GO:0120170
Synonyms: intraciliary transport complex B binding; intraflagellar transport complex B binding; intraflagellar transport particle B binding
Parent terms: is a protein-containing complex binding
